Eosinophilic infiltration in the stomach mucosa
Homo sapiens, Human Phenotype Ontology gene annotations

Infiltration of eosinophils in the stomach mucosa, that is diagnosed by an upper endoscopy and microscopy that shows more than 20 eosinophils per high-power field in association with peripheral eosinophilia and the absence of secondary cause of eosinophilia.

Identifier: HP:0410147
Synonyms: Eosinophilic gastritis
Parent terms: is a Gastritis; is a Gastrointestinal eosinophilia

Genes with this phenotype in their diseases (1):
- STAT3 (signal transducer and activator of transcription 3): hyper-IgE recurrent infection syndrome 1, autosomal dominant (OMIM:147060, 7/14)
